Factor: WDR5 (WD repeat domain 5) (part 2 of 5)
Species: Homo sapiens
Database: GTRD 20.06
Method: at least one ChIP-seq meta-cluster of the factor in the promoter, -1000 to +100 bp from the transcription start site

Bound genes, continued:
TBC1D13, FH, VANGL1, TIAM1, RMDN2, TAF5L, B4GALT7, C1orf105, FXN, RALGAPA2, SLC2A12, ENSG00000259132, POLE3, ENSG00000272617, ULBP3, ST7L, CIB2, LOC107985532, MT-TT, ATG4D, ZMIZ1, ENSG00000230955, PSPH, EPCIP-AS1, LOC100288763,
CREBL2, NLE1, KDSR, MESP1, ATP6V0E2-AS1, AP001596.1, ENSG00000214106, TRIM32, PAICS, AL135905.1, KLHDC10, ALAD, ENSG00000245526, PIAS1, AC120024.1, GCHFR, CDK5R1, RNU6-1339P, GNB4, ATP5PD, USP39, ARHGAP10, ZNF329, ZNF638, FAM86DP,
CCDC142, ENSG00000273025, EXO5, OTUD3, CLCN7, THOC2, PES1, B4GALT5, OGDHL, ZKSCAN1, ENSG00000227910, ALG10, MED23, SLC30A6-DT, ENSG00000215878, FRMD5, ZNF234, IQSEC1, ENSG00000254692, HMBOX1, ENSG00000272645, ZNF84, SNHG19, FXYD5, U2AF2,
MAPK9, PDXDC1, ING5, RPS21, THOC7, PER3, ASTE1, SNCAIP-AS3, ENSG00000236269, DNAAF10, PLPP6, PGRMC2, FOXL1, FUT6, SLC35A5, ENSG00000230061, AL691482.3, DNAAF11, FAM227B, KLHL25, GPR107, CCDC43, SLC30A6, GIRGL, MCOLN3,
LOC105369167, TATDN2, GAB1, RPAP1, HERC5, COX20, C1GALT1C1, PREX1, DEAF1, SLC25A11, SNRNP70, TXNRD2, ENSG00000274293, CARS2, MRPL1, LINC01844, TBL2, KIFBP, ENSG00000273784, CWC22, NOP10, MED11, MTHFD1, H2BC6, RUFY2,
JTB, KANSL1-AS1, UBE3C, PGLS-DT, SYNGR3, MIR762HG, ENSG00000272086, SARS2, IGFBP7-AS1, GTF3C2, LOC101929408, RDM1P5, KCNAB2, DLL4, MB21D2, DNAJC25-GNG10, HAS3, NATD1, DORIP1, HGS, ENSG00000264589, CWC15, NOXO1, SEC24C, PRR13,
NDUFB5, VGLL1, H2AZ1, LOC127814295, TIMP2, METTL16, RSRC2, HYMAI, SF3A2, CSNK1A1, RXRA, RC3H1-DT, TAFAZZIN, AGPAT3, GABARAP, PRKCZ-DT, GLMN, NFYB, MCTP1, TMEM53, TMED10, TADA1, TBCD, ZNF418, HSPA5,
ZNF670-ZNF695, ENSG00000273340, SLC35A1, RPL36A, ENSG00000274503, ENSG00000116957, NOTCH2NLA, ZNF225-AS1, LGR4, S1PR1, MIPEPP3, AC093512.1, NME4, RINT1, GLUD1, KHDC1, AC008897.2, MICU2, GXYLT1, MILR1, ZNF581, SPATA1, MON1A, REL-DT, AGBL5,
ENSG00000258655, ENSG00000224043, STOML2, SRP68, LOC730098, ZNF398, NTMT1, NUCB1-AS1, FAM234A, EEFSEC, CFAP418, RAPH1, ACAT1, BTN2A1, GOT1-DT, CEP295, MIR3189, FJX1, CSK, OXLD1, BTBD19, CIRBP-AS1, ENSG00000233183, TOLLIP, TARDBP,
TSSC4, TMEM141, ZFAND1, METTL14, RC3H1, MON1B, ZNF529, ZNF324, ENSG00000279227, PBX3, ANKLE2, ENSG00000278013, SPIRE1, ADRB1, BMP6, PITX1-AS1, GFOD2, CYB5R4, MEF2A, KHK, NUDT16-DT, SYDE2, AC115618.1, SLC2A8, TK1,
SMPD3, ENSG00000226043, MCRS1, PSMC3IP, LAMTOR3, SLC19A2, ZNF48, ENSG00000176222, RNF145, NMRK1, TROAP, RANBP9, PCDHB2, ENSG00000232098, ENSG00000283189, CSPP1, MYEF2, AC005332.1, TMEM9B, CEBPG, CCDC12, AL157813.1, ENSG00000215154, RN7SKP114, SKAP2,
AL023881.1, PALLD, BMERB1, PTGES2, RETN, ZNF511, ARHGAP19, BOLA3, ATP5MJ, USP3, ENSG00000254973, ENSG00000249738, ASXL2, UTP23, EIF1AD, ADAM10, ATAD1, LMTK2, NUDT6, ENSG00000186854, CKAP2, OGFRL1, SMUG1, SEC11C, FIP1L1,
MAP3K9-DT, TMEM178B, VPS33B-DT, ZKSCAN4, ARHGAP1, AC231533.1, CAMK1, PMAIP1, COQ7, BORCS8, ENSG00000279322, NOSIP, LINC02356, NLK, MED20, MCM6, AC087521.3, CREB3L2, ERC1, RBPMS, HSBP1L1, AC074032.1, FAM50A, MTX3, ZNF317,
AC005332.4, AL355482.1, IGLV7-46, POMT2, MIR137HG, AF131215.7, ERLIN1, GTF2IRD1P1, ENSG00000244036, SUB1, GPALPP1, ZNF324B, HMGB3, PSPC1, SNRNP200, FAM174B, DOCK8, SPINK13, PRKCI, ENSG00000251131, RBBP6, BANP, USP47, TNFRSF10A-DT, AP1M2,
AMZ2, WDR13, SELENOS, FAM168B, CRYBG2, VPS52, HSPA9, MLPH, COPS8-DT, ATG2B, TPST2, MUC1, MAPKAPK5-AS1, CKS1B, ENSG00000263096, ENSG00000262728, ZC3HAV1, HELZ, ORC2, STAM, ENSG00000227775, NKX6-1, ARF4, JAKMIP1-DT, ZCCHC9,
CMIP, NFE2L1, METRN, KLHL18, C2orf76, FAM174C, MCM5, PIK3C2G, ENSG00000263307, UNC5C, GREM2, LIPT1, COA8, IFITM1, AC011500.3, ENSG00000277502, OSBPL11, ENSG00000261886, GPRASP3, ARIH1, CCDC126, C15orf61, TNIP1, PKNOX1, VPS4A,
RAD51AP1, ENSG00000174495, PKP4, PPP1R9B, STK25, EIF3D, WDR77, MIGA2, AC011840.4, CCDC85C, ENSG00000250666, DPF2, LOC105372295, RASAL2-AS1, NSUN2, C10orf143, MYADM, ENSG00000233806, DSP, MRPL47, CNKSR3, ELFN1-AS1, LOC100996437, ZNF497, STAM-DT,
TMEM243, ATP9B, AL359711.2, PELP1-DT, EPM2AIP1, ATG3, RNU6-768P, FBXO22, RAB36, PCNX3, ENTPD4, TSEN2, EOLA1-DT, BLCAP, IGLV6-57, UFSP2, ENSG00000259349, KSR2, SNRPB2, SAR1A, MAP4, COA5, TMEM259, ISY1-RAB43, ZNF710,
NOP58, TBC1D22A, SLC27A6, ADORA2A, TBPL1, PRKACB, LOC124903670, HAUS8, CYP2E1, RPL17P41, ZNF383, KIAA0232, RNA5SP338, VPS53, IQCK, UROS, RAB8B, GRHL2-DT, DDIT4, ZNF619, LMO7-AS1, ACACA, AL672277.1, STX7, TAF7,
ENSG00000267174, FZD3, QNG1, NPHP1, TUBA3FP, SIM2, PRAF2, DPAGT1, SRP14-DT, TARBP1, CYYR1, PRKAR2A, LINC00471, KANSL3, ENSG00000267268, PGGT1B, SLC26A11, PPP2R5C, SCP2, HSPA1A, DYNC1LI2, GOLGA1, CNOT4, NEK1, BORA,
C8orf33, TTC21B, CIMIP2C, ENSG00000267692, NTAN1, PIGK, NRSN2, GNL3, CD2BP2, FLT3LG, GORAB-AS1, BCL11A, C6orf132, THOP1, KDM2A, OTUD6B, VCF2, MVD, MIR4638, MCPH1-DT, NICN1, PIK3CG, ASNSD1, TRPC4AP, NRF1,
TLNRD1, PHB2, ENSG00000281010, ZMAT5, VRK1, CIPC, RASSF8, EIF2B4, XPO7, ACOT7, RNF11, FAM117A, ENSG00000212978, RANGRF, POLR1G, CNNM2, MAL2, SARAF, AC112907.3, SCAMP4, TIMM8B, TSKU, IFT74, MCM8-AS1, PIWIL4,
POP5, DUS2, NR2F1-AS1, MAPK9-DT, CSPG4, RPGRIP1L, PARD6A, CCDC7, ENSG00000283321, ENSG00000259003, ANKS3, LMO7, YPEL5, HBQ1, RPL7L1, FAM187A, TGFBR3L, DCDC1, ENSG00000229539, PPP1R9A, SEC61G, SLC25A22, PPP2R5D, NSUN5P2, RPL19,
KBTBD11-AS1, XK, CHROMR, RPS14P6, RNU6-380P, ENSG00000227110, NDUFA3, NT5C, LMLN, ERMAP, CEP112, ENSG00000225806, CHML, EMID1, SNORA14B, CHMP4B, TTLL11, HNRNPUL2-BSCL2, UBIAD1, EIF3A, AL162497.1, ADPGK, CIBAR1-DT, PYROXD2, ENSG00000228175,
RAVER1, ZNF337-AS1, TP53I13, SNHG21, TUFT1, KIF1B, CSRP1-AS1, WASF3, CNTN4-AS2, UTS2B, SDF2, GPBP1, BAZ1A-AS1, SEPTIN7, LPCAT3, DYM, FAM111A, NIPAL3, LCP1, RAET1K, INPPL1, ATE1, PEX13, DCUN1D5, ZFAND2A-DT,
ENSG00000279840, EIF3G, WDR6, NUP188, ZNF468, MLKL, KLRG1, GLO1, SMC1A, AMOT, AC133552.5, ARHGEF12, NKX3-2, LINC00856, MIR4530, CPNE3, CKAP2L, AC104564.2, HNRNPR, LOC105374796, WASHC4, CETN3-AS1, MTHFD1L, AKNAD1, OTX1,
PI4K2B, RPIA, AC015574.1, FAM66C, LRRFIP2, FAM234B, PANK1, ARID1B, PPP1R12B, HCG27, GBX2, ENSG00000206549, CHRAC1, ENSG00000215464, HPS1, LINC02453, PRIM1, ARHGAP5, MIA, ZCWPW2, ZNF311, IQSEC2, CHPF, ACBD4, PFN2,
AKR1A1, ENSG00000275871, ECPAS, HYCC1, ENSG00000275646, CCT6A, SNHG31, RABAC1, EDARADD, ZNF782, SPRY4, RIPK1, TRIM3, CHD8, MGAT2, GMPS, GALNT18, CYB5B, ENSG00000224032, MAP4K5, TCF3, ENSG00000281344, YTHDC1, SPAG9, RIPOR1,
TMEM205, LINC02259, STOM, MYNN, DIXDC1, CHM, LINC03065, MAML1, ZNF260, TAF8, SOS2, ORAI3, RAP1GDS1, COTL1, LRRCC1, MTX1, TRIM2, ANXA2, CCDC88A, SLEAR, ADCY3, DSTYK, SLC25A25, ENSG00000262587, TMEM222,
CHCHD6, U2AF1L4, SIX1, ENSG00000275406, PCID2, ZNF699, H3C9P, ENSG00000267314, AC131254.2, AP5M1, GALNT2, ZNF732, ENSG00000259843, FAAH, TCF7L1, PARGP1, POP1, YTHDF2, ISG20, GHDC, ZNF530, NOM1, DICER1, RNU6-951P, TPRG1,
APH1B, MRPS27, MOSPD2, AP001267.2, DPP3, RNU7-27P, GTPBP2, ZNF106, AC006213.2, ANKRD46, NEMP1, ZMYM6, DNAI3, INTS11, NAV3, SMARCD3, PC, CCDC9B, CYP1B1, TTI2, NDUFS1, UBA6, ZNF444, CWC27, C2orf68,
LYPLAL1, PDE4C, ENSG00000247324, SNX17, TONSL, AC022098.2, AC008443.4, KBTBD11, RELL2, POLR3F, NDFIP2, VIRMA-DT, TAF1A-AS1, ZNF460-AS1, ZNF496, DUSP1, CYRIB, ENSG00000279753, CTDSP1, IKBKB-DT, SMYD2, SAE1, ENSG00000225511, IGHV3-16, ZNF860,
AC015795.1, LCORL, ACTN4, ETV1, NKAIN2, SDF4, ADIPOR2, MEMO1P4, ENSG00000267597, THOC3, ERH, CATSPERG, HELLS, FAM120AOS, SNRPF-DT, ZNF74, NECAP1, AL020996.3, RN7SL774P, ENSG00000235035, SLF1, GPAA1, RNA5SP382, PTGR2, INAFM2,
MFN2, SEC61A2, UBE2E1, PIKFYVE, ENSG00000267059, DLG1, CD46, XRCC4, POR, AC124276.1, YDJC, RBSN, FBXO45, AIFM1, SKA2, ANAPC1, MOSPD3, LIFR, FGFR1, TOR1B, SENP3, HIBCH, AL512625.2, ARPC2, PPP4R3B,
RNU6-857P, DEMA1, MTMR10, ZNF557, RPL18A, PEX19, TRAPPC14, SWT1, GIGYF2, PLEKHH2, TBK1, PIGX, RNH1, RSRC1, ZNF138, TMEM41A, EMC1, ENSG00000259251, PATL2, DISP2, PHACTR2, MAGI1, ZXDC, CAMTA2, SIPA1L1,
RSU1, IL17RD, SRRT, COX7C, CPEB1-AS1, ADCK2, ZBTB7B, TRIM56, NGEF, CBX1, ZNF587B, SHOC2, MIR7155, ARVCF, MIB2, ARHGEF10, PTP4A2, MIR378D2HG, TNXB, ENSG00000220446, GPS1, ATG4A, ACBD7, RPAIN, MVK,
RPL6, AC068790.6, ITGB1, SLC44A1, CEP76, ZFAND2B, GTSE1, MDN1, QRFPR, SMCR8, SNX29, BTG2-DT, TOP2B, CDK5RAP2, LSG1, SETDB1, SLC9C2, TP53BP2, TRIM35, RPL39, FAM13C, SEPHS1, RMDN1, TOMM40, UBE4B,
SYS1-DBNDD2, MOCS2-DT, ISCA2, ENSG00000260924, ZNF702P, ENSG00000274322, CPQ, CYP51A1, D2HGDH, PRLR, AOPEP, MARK2, FECH, APEX1, RNVU1-2, RB1-DT, FBH1, B3GALT6, PSMD2, AC007250.1, CBFA2T3, DDX5, FLJ38576, KIAA1586, ARL6IP6,
SUN1, AC005837.4, EIF2AK4, PDCD2L, PSMB10, LINC-PINT, HOXA11-AS, RAB2B, ENSG00000214347, SMAGP, AC068205.2, LOC101927702, CD1B, STIM2, RNF187, ARMC2, RNU2-63P, NANOS1, ASB6, ZNF692, TUBE1, RHOG, GATD1-DT, MT1G, LDB1,
PPT1, RPA1, AC011468.5, RIOK3, LRCH4, PRANCR, MIR6070, CHCHD7, IL17RB, QTRT2, ITPR3, PCSK7, ATP5PO, RPL29, ZZEF1, ZFP82, IQCC, DMAC2, DPY19L2P2, AC008443.3, DPY19L2P3, CRABP2, RIC1, UBE2V2, MDK,
TRAK1, LINC01852, ALAS1, KLHL11, GEMIN4, PCDH10, CEP43, TTC39C-AS1, SNORD53B, FERMT2, HNRNPUL2, CLPTM1L, MIR203A, TRIM28, AC020659.2, DKK1, SPRY1, DNAJA1, TMEM64, FNDC3B, DAP3, INAVA, SMG9, C2, CCDC28B,
SPECC1L, AP3M1, PPP4R3A, GNAS, RFX7, MICF, RNF185, VWA5A, MIA2-AS1, CDO1, DENND6A-DT, GMNC, ENSG00000217801, B3GALT4, ENSG00000260342, RAPGEF6, MSH3, SFXN5, LRP12, LIN7C, ODR4, ZBTB35, ENSG00000269388, ERCC1, VPS4B,
HAPLN4, PCNX4, GALNT10, R3HDM2-DT, SLC2A1-DT, AC100830.2, THAP4, AC022778.1, ENSG00000228791, TULP3, UGP2, MAN1B1, RPS15AP19, ENSG00000259700, TMEM263-DT, EIF3B, C1orf74, ADGRV1, NR4A3, C1orf174, AC092117.1, SNUPN, AC090826.2, NOB1, PCTP,
CLDN4, OSBPL9, DYRK1B, DDX50, ENSG00000247735, TRPM6, SNX5, ENSG00000257800, TTC7A, RNF220, MTIF2, RPL37, LMX1B, MTMR4, CDK12, GLMP, TAS1R1, MYL12-AS1, SPC24, ANKEF1, HOXA4, ZNF747, SNX19, RNA5SP365, LOC124903416,
SLC10A3, AL512604.3, ZNF276, TUBD1, ERI1, ZNF747-DT, ENSG00000280717, PDXDC2P-NPIPB14P, UBE2I, MYO10, SLC12A9-AS1, MRPL19, PRPF31, PICALM, MYOM2, TMEM192, P4HA2, TRPV6, ELOA-AS1, DENND4B, AC104063.1, TMEM237, ZFHX3, PODXL2, ENSG00000256591,
ENSG00000105793, DCLRE1B, SRRM5, ANAPC13, MOCS2, RASL11A, AC245452.5, MAPK7, GEMIN8, MAPK8IP3, TRIM59, CAPG, TMEM214, KGD4, ENSG00000230310, MKI67, BRCA1, MACROD1, SLC33A1, SNORD2, TBCC, ENSG00000264148, ENSG00000258125, AL391069.3, ENSG00000170919,
KEAP1, LOC100288637, AL627171.1, SLC12A4, RASGRF1, SF3B1, BMP8B, MND1, SLC37A4, OSER1-DT, COX4I1, AC016831.5, HEATR6, FAM111A-DT, SYTL2, GIN1, PSMB5, DBN1, ODAD1, ZFPL1, CROCCP3, GOLGA8B, AC022144.1, XPA, BTD,
TRAIP, NAT9, SEL1L2, WNT5B, AC009163.7, ACTL8, NFAT5, MEI1, SDF2L1, DNLZ, TBC1D29P, ENSG00000268266, PAGE1, CFAP68, ZSCAN26, CIAO2A, NSMCE3, FBXO21, LCOR, WAPL-DT, TPI1P2, TMEM54, RNF166, OR5A1, HEATR5A,
TSN, RGMB-AS1, HINFP, ENSG00000260905, SLC25A19, RPP30, SIN3B, ENSG00000256377, LRRC45, JAK3, GDAP2, TCEA2, ZNF280A, WDCP, ERVV-1, CIDECP1, BROX, PTPN7, CEP135, VMAC, ENSG00000227492, CCDC57, ZNF473, ST7-OT4, BLVRB,
USP5, NUBP1, CASP1, H3-3B, MRPS17, DNAI7, AP3B1, CLDN14-AS1, LOC101927572, ZHX2, CFL1P1, EOLA1, ENSG00000279306, GPRIN1, POLR2F-AS1, ARL6IP1, EP400P1, UBE2N, CCNDBP1, ZNF282, KLLN, PTPN4, LIN37, ACSL3, MTF1,
TMX2-CTNND1, WDR27, PSMD14-DT, LOC122526780, EEF1AKMT2, SPCS1, NDUFV1-DT, ENSG00000279161, AC138466.1, RHOB, UVRAG, TAF1B, RNA5SP174, EMX1, GRAMD1A, ZNF331, CDK9, GARIN5A, ENSG00000250644, SULT1A1, SMG8, EVC, MUTYH, AC242426.2, MED1,
TNFAIP1, BIN2, KLF2, ENSG00000203441, FASTK, ENSG00000272662, PIM3, IDI1, LINC02352, BCKDK, INO80E, HNRNPAB, COMTD1, LINC02226, MIR4470, FAM151B-DT, SACM1L, RPL5, POLR1HASP, ARHGAP42, FCSK, SFXN3, CEBPB-AS1, FILIP1L, REXO2,
MAT2B, ELMO3, CACFD1, ENSG00000225880, ALOX5, CACNA1G, SKIDA1, C1RL-AS1, PDE5A, CHD9NB, ENSG00000228274, ZNF337, THEM6, GDF9, CD27-AS1, RPL36A-HNRNPH2, ACTB, RN7SL68P, ENSG00000237298, DANCR, ELF1, IMPA2, STARD3, ZNF706, TINF2,
LOC124906209, SDHB, SMIM20, SLC30A4, DNAAF4, ZNF614, CSGALNACT2-DT, ENSG00000231856, AC079447.1, PRKDC, UBTD1, ENSG00000248101, AL451085.1, TAF2, SLC4A7, UNKL-AS1, ZFX, SMPD4, AC026471.5, ENSG00000213888, MIR4734, LINC01115, GTPBP6, TMPPE, FDX2,
ZIC2, SIL1, EMC1-AS1, ENSG00000280379, TPGS1, SHISA5, NUDT2, OSBPL3, TBX3, ENSG00000279742, ZCCHC2, DYNLL1, PLEKHG4, BASP1-AS1, MIR17HG, ENSG00000262879, AREL1, RTF2, UTP18, LINC01126, BBX, LETM2, LINC02181, ZNF691, SESN1,
NUMBL, LOC100652758, PLPP3, TMEM11-DT, VIRMA, AC018926.2, LGR4-AS1, TMEM254, SOX2-OT, ENSG00000278952, TAL1, ACTR3B, SNN, NIPA1, CARD14, ZNF184, MTCL1, ZC3H7A, FKTN-AS1, ENSG00000273724, MIR6853, TBL3, MYDGF, RNF20, ENSG00000229421,
PRPF39, LRP6, BOLA1, VDAC3, SEMA3A, DCLRE1A, VAT1, TMED1, TSPAN17, SIRT6, FKTN, UNC79, STX18, SPHK1, FLYWCH1, PPP6R3, NF1, SHF, ZDHHC8, PDCD6IP, IFIH1, SNRPG, MDP1, ENSG00000278077, RN7SL832P,
MPND, B4GALT6, RAB39A, TEX14, KLHDC7A, YARS2, COMMD8, SCD5, KLHL12, CFAP20, SMARCD2, LINC02868, ENSG00000230658, KPNA6, PPID, CCAR1, EPC1, MSH6, CEP55, LRRC37B, PRPF39-DT, AC015871.4, SNRPA1-DT, SRSF6, ENSG00000255198,
ENSG00000261439, NLRP2, MFSD11, STXBP3, NTPCR, CREBRF, AL132857.1, OVGP1, AL160271.2, CREG1, BTF3L4, SBDSP1, SHARPIN, ANKHD1-EIF4EBP3, NTAQ1, PLS1, DNM1L, SFT2D1, ZNF701, TCAM1P, TTC33, NMNAT1, ZNF780A, LTO1, ENSG00000276116,
PEX1, KDM5A, EDA, TMEM242, TRIM27, PARL, PPIL3, GARIN1B, ENSG00000267228, DNAJC27, LPAR6, SNX4, MAN1A1, AC099343.2, ENSG00000236591, MINDY2-DT, CDKN2C, CTSA, NMRAL1, MAD2L1, LINC02408, POLR1C, TM7SF3, TPM1, RNVU1-28,
LRWD1, DUSP22, ENSG00000280186, TPM3P9, LOC124903667, ENSG00000253395, PREB, NDUFAF3, GCSH, NAT10, BASP1, ENSG00000230185, DGKQ, AC079336.1, SF3B4, DENND2C, ATP6V1A, BCL2L1, ATP6V0B, RNU6-8, ENSG00000120709, SLTM, ZNF629, CCDC112, AREG,
SRRM1, BEX4, SAMM50, PSD, MT-ND6, EIF5A, OPN3, SATB2, ENSG00000249372, ENSG00000279407, NIPSNAP2, RUBCNL, GOLM2, PPM1F, PDCD5, NEK2, VPS39, RPF1, UBLCP1, FAM204A, HORMAD1, CHMP3, UBE2D3, RHOQ, MSH5,
ENSG00000283023, UBXN4, AMBRA1, CDH24, CHMP1B, SUPT4H1, SOCS2, AKAP13, HSD17B4, PARP16, ENSG00000272822, FER1L4, HGSNAT, NUDT18, MYBBP1A, COG4, CERS2, RNF216, POP7, IL15, HSD11B1-AS1, STAP2, ANXA3, MAN2B1, SNHG29,
MIR6793, UEVLD, SNORD115-15, COX5A, AC079684.1, ENSG00000176912, CNNM3, LOC100507384, EPHX1, METTL8, SNORD42B, ZNF582-DT, RNA5SP283, ELOVL2, DCAF8, PPARG, SERBP1, PCGF3-AS1, USH1G, LOC105376944, GLT8D2, HYLS1, FAXDC2, SIX5, ENSG00000259595,
RRP9, AL358472.4, PTGER4, STIM2-AS1, ABCA3, RSL24D1, ENSG00000270136, EIF3H, ZNF391, FAM149B1, FBXW9, C9orf72, HEXIM2, SUPV3L1, ENSG00000258924, MELK, FBXO9, EXOG, ENSG00000279126, PPP5D1P, TRIP12, ZNF354B, OSCP1, TYW1B, AASDH,
AC105398.1, FBXO48, WDR46, CCT4, WDSUB1, LRRC37A6P, ZSCAN16-AS1, PIPOX, ENSG00000249085, NINJ1, EXOSC5, ENSG00000232046, MARK2P5, GSTM3, ABCA7, MXRA8, DYNC1LI2-DT, ENSG00000230216, COX7A2, NF2, AP001432.1, ZNF837, KLC2, ZNF776, ENSG00000283366,
DPH6, CHFR, ENSG00000273189, ALKBH2, EXT2, CCDC163, ZBTB11, CD276, SCMH1-DT, KPNA1, PITX3, H2AC11, EIF2B5, TBCEL, GPR176, RIDA, SLC50A1, CORO7, CFDP1, GIT1, DEF8, AC138207.4, SLC25A3, PRR15, GPNMB,
CDC7, C1orf159, TRUB2, CALM1, LINC01721, AL662791.1, TBXAS1, PLGRKT, CHKB-DT, COA1, SLC39A11, SMYD4, SMARCA4, COL9A1, POLA1, WAPL, PDCD10, PLSCR4, AC119427.1, ERV3-1, UQCRFS1-DT, ENSG00000282111, PRR11, ZBTB45, TAP1,
BICD1, PUSL1, SH2B1, ENSG00000278999, MIR4512, AL121985.1, LAMC1, AC026191.1, RPS6KC1, PRSS22, ENSG00000230337, SETD5, G2E3, NR3C2, ZNF596, AC005759.1, ENSG00000167774, FAM86KP, ANLN, DOCK2, POLG, RNU6-1176P, NRIP3-DT, MRPS21, LIMK2,
MED19, STON2, DHRS4-AS1, ANKRD13B, RPS9, NDUFS3, AL158211.3, SLC26A1, RPS2, TRIM11, PCNA, JUNB, AL160408.2, ENSG00000231187, CHAC1, ENSG00000223488, BTRC, AL133355.1, APP-DT, ZBTB11-AS1, AHCTF1, NUCB1, BCL2L2-PABPN1, SLC26A2, SRA1,
ENSG00000283253, RPRD1A, WNT10B, HMMR, PIAS3, SNX13, EIF2AK3, MT1IP, WDR62, ETHE1, BUD13, USP45, SLC6A6, CADM2, DHCR7, PDHA1, ENSG00000163156, ENSG00000239911, RPL10A, RMND5B, ERBB3, ZNF410, SPICE1, KIF9, WDR35,
LIPG, IL5, NPEPPS, ASB8, ZMIZ1-AS1, KCTD7, TOP3B, SEPTIN11, ZNF805, BX323046.1, DOCK5, ZNF181, ANKRD40CL, DTL, PARP10, AP1G2, CSTPP1, LINC01215, SNORD13, ENSG00000186301, FBXW8, DVL1, FOXC1, WARS2-AS1, INAFM1,
RAD51, SLC1A3-AS1, TEDC2-AS1, CBLB, OGFOD2, LINC02709, TMPO-AS1, CRY1, CCDC88C-DT, RAB30-DT, PSMD8, ZFX-AS1, RNF5, FNBP4, VWDE, FAN1, ENSG00000264772, NSMCE4A, XRN1, AC135048.2, FAM151B, TKT, TICRR, LEPROTL1, CZIB,
TKFC, AC104036.1, AC211476.2, CLDND1, STX4, CHDH, ENSG00000273184, RRAGC-DT, RDH13, RHPN1-AS1, OIP5, RSBN1L, TMBIM4, ADGRG6, PPFIA2, ID2-AS1, ENSG00000276087, MTND5P11, MAP3K7CL, SEC24B, ULK2, NUBPL, MKRN3, PIK3R2, LSM8,
MED17, RNF168, KIAA0319L, LIPT2-AS1, MGAT4B, NFXL1, ENSG00000223478, AP1M1, HOXA-AS3, TP53I3, HDAC1, IFI16, TTLL5, FGFR4, YEATS4, DUSP23, ZNF555, ENSG00000228323, TMEM234, UBQLN1-AS1, LPAR2, POPDC1-AS1, ZNF451, ENSG00000261804, AL445685.1,
TOLLIP-DT, PHLPP1, ATP5F1E, LRRC37A3, TEX264, C1orf216, ZNF285, ROS1, RAD51C, AL590723.1, TRMT2A, PSMC4, UBAC2, ZW10, TTC39B, TMEM131L, GEM, GINS2, SPSB3, TANGO6, FASTKD3, ULK3, GLDC, STIP1, FBXO4,
PRRC2B, ENSG00000268744, ENSG00000164053, FGD4, TIGD5, WBP2, HAX1, CFAP263, PPP4R3B-DT, AGPS-DT, TRMT11, HSD17B6, HEG1, MBD1, PIK3CA, ZNF607, SLC7A8, TSPAN31, ZNF214, NAGLU, AC008735.1, RABEPK, UBR1, ENSG00000239445, UBN1,
EXOC4, MRPL45, DNTTIP1, MIR200C, DLGAP1-AS6, ENSG00000261423, ENSG00000254013, ZSCAN22, ACTR3C, BTN2A3P, ACTL6A, ENSG00000261717, GSTK1, TRPM2, EPHB6, TOMM34, AAR2, ENSG00000239253, ZNF28, AP003392.4, GLB1L, ME2, PBX1, GPR137, PHRF1,
APP, A1BG, CEP250, APOLD1, STXBP5-AS1, WASHC5, PRECSIT, DGLUCY, ZNF551, LOC105374655, PPP1CB, ENSG00000233203, ZNF446, ACP7, NCKIPSD, ZBTB21, RBMS1, SPTBN4, TUBA3C, TTLL1, CLIC5, NXT1, PFAS, CNOT9, ETFBKMT,
CENPS, LINC00240, ZNF236, SEMA3G, HSDL1, PURA, MIR8059, RDM1, CCAR2, STYXL1, ENSG00000178882, ENSG00000253669, LINC00200, IL10RB, ATP5F1B, SND1, ENSG00000258657, MRPS16, YTHDC2, RPL34-DT, MAPKAPK3, COMMD10, XKR6, MED16, PSMG1,
TTC12, EEA1, FGF22, ENSG00000234261, MBIP, RBM27, MRPL33, ENTPD3-AS1, GRHPR, ENSG00000213297, PBXIP1, LINC00881, GHITM, LINC02683, AP4E1, PTGS2, ONECUT2, KLRG2, SLC30A1, ERBIN, AKR1B1, SLCO5A1-AS1, NUTM1, ENSG00000236008, MTO1,
SMAD4, DCAF4, BLOC1S1, TACR1, CENPT, KNOP1, AL645924.1, SNHG32, DLX2-DT, TAB1, FBXL14, FGD6, AC096649.1, NFU1, POLE4, ENSG00000269038, ENSG00000279613, GALNT3, TEKT3, SNORA57, SNRPE, PRKAR2A-AS1, TLCD3B, VPS16, ANKRD17,
DENND5A, ENSG00000269954, GLTC1, C6orf62, AC022916.1, ZNF23, TUBG2, POLDIP2, ENSG00000237947, KTN1-AS1, SIDT2, ENSG00000233720, CDC23, FYTTD1, DDX42, LATS1, PRMT2IP, SPMIP6, TMEM208, RPS15A, UROD, DZIP3, ENSG00000254483, NQO1, HES1,
BTK, ZNF585B, AL117378.2, NFATC1, ZNF585A, SESTD1, LMAN2, ENSG00000212127, SRGAP1, BEND3, TMEM18, ENSG00000227398, SLX4IP, TGS1, MPDU1-AS1, ZBED11, EIF4E2, CYP1B1-AS1, KDF1, SYPL1, ARHGAP22, PDZD2, FAM177B, NUDCD1, ANKRD13D,
EXOC1, NCAPD3, ENSG00000259826, WDR37, ENSG00000280104, PCYOX1L, ATF3, NIN, FANCB, LOC101929609, NDUFB6, E2F6, GATA3-AS1, CCDC192, AC005229.4, TERF2, XYLB, ZNF784, SSU72, FEN1, POLE2, TM9SF1, CHLSN, ENSG00000260657, TMEM268,
PSEN1, PIMREG, LRRC37A5P, TMEM258, MYSM1, RBFA, NOPCHAP1, SDC1, MICALL2, ENSG00000227262, MIDN, SUPT7L, FBXO16, IGFBPL1, ENSG00000273062, CD47, AP3M2, ENSG00000255966, ASH1L, TMEM39B, PRICKLE1, ENTPD7, ENSG00000256028, SLC16A7, CCSAP,
PHF8, MIR3939, YJU2, FNBP1, NDUFC2, MAGT1, APOBEC3H, RSPH14, ENSG00000255992, LINS1, ASH2L, PICART1, VASP, ENSG00000254027, PRAME, COX7A2L, CDC45, LINC01194, LITAF, FBXL6, PMS2P4, ENSG00000261427, COG3, RAPGEF2, OXTR,
ODAD3, ATOSA, GGCX, PEX39, FASTKD5, HM13, QSOX2, CYB561A3, HMGN1, PIGP, SNHG8, SKA3, R3HCC1L, LINC01285, TMEM165, AP000894.4, TNS3, IFT172, XBP1, RFC5, APOL3, ENSG00000230124, N4BP3, CNTN2, HS3ST2,
RNY3P14, GPHRA, PPP1R12A, ENSG00000276233, MIR1915HG, ENSG00000203706, PTGER2, ZNF141, RDH10, RETSAT, UCHL3, EME1, PXK, PPIL2, ENSG00000230910, ENSG00000273084, SIGMAR1, ARHGAP31-AS1, DSCR8, SBK1, ATXN7L3, ENSG00000237854, TMBIM6, RNF43, ZNF692-DT,
NEK2-DT, PRR29, HAUS3, HES6, RNF222, FRA10AC1, RAB3IL1, OTUD5, BCL3, SAV1, KRCC1, HID1, ZNF681, LPIN3, CDCA8, IDUA, ZAR1L, DACT3-AS1, GSKIP, ENSG00000280987, ZNF213, GLT8D1, LRRC23, BBS2, SERAC1,
ARPC1B, ENSG00000259269, TMEM44, MIX23, CDK17, GSTO1, ENSG00000236021, PPEF1, AL117348.1, LOC105369147, DHX34, CNDP2, ENY2, MLLT10, AC008655.2, ZNF689, MORC2-AS1, LSM6, SLC22A4, ZNF112, GEN1, CSMD1, ZNF554, METTL15, HERPUD1,
KAT14, RPS25, RCBTB2, SLC25A40, BLOC1S4, AC130343.2, RRP8, FKBP1A, IPO4, ENSG00000256407, METTL5, SLC41A1, ZC3H13, RNF122, INHBE, RACGAP1, ENSG00000270876, ENSG00000252139, FBXO2, LOC100130612, C17orf67, RWDD3-DT, TIMM29, TTC27, COPG2,
ENSG00000255339, DHCR7-DT, ENSG00000258325, TENT5B, SNRNP27, WDR4, NOP2, RAB11FIP3, PRIM2, EMSY, SERPINE2, CEBPA, RPL35, PFKP, ENSG00000244879, OIP5-AS1, CYLD, MRPS10, FMO6P, MEF2D, ENSG00000245958, GGA1, RBM27-POU4F3, ULBP1, SSNA1,
AC068234.3, EXO1, DYRK3, FAM171A2, SNTG1, EBAG9, LINC02210-CRHR1, DCBLD2, AARS1, NLRX1, HDAC10, FUZ, ARHGEF11, MRPL35P1, SUMO3, KLHL26, AL357054.4, HYOU1, C4orf46, CTDNEP1, ZNF274, GALE, RHOH, PGBD1, ENSG00000177822,
FAF1, ENSG00000224063, ENSG00000242759, CRYBG3, KRT18P56, FGF4, ATL2, PNKD, EIF2B3, MROH1, MARVELD2, LIAT1, RPS28, SRSF10, ENSG00000267261, LINC00886, AMER1, VANGL2, OR1X1P, HARBI1, UBE2G2, FBXO28, AC015726.2, HPCAL4, ENSG00000261420,
TNFRSF1A, LINC01191, PPP1R18, CERS6, B4GALT4, AC022405.1, EVI5L, ZDHHC9, ZNF669, ILK, RNU7-19P, TMEM33, LOC101927557, PIH1D2, HAUS4, ITFG1, CDC34, ZNF232, PPIG, METTL25B, RUSC2, ENSG00000267500, ZNF726, AC010504.1, DTNA,
BIN3, CYP24A1, ZC3HC1, FGF9, CACYBP, KIAA1143, COPA, ANKRD37, Z93930.2, PDCD7, SP4, PDCD6, WDR83, SOCS4, MTMR3, MOK, ATP6V0D1, METTL25, WDR55, SMC5, CRYL1, PTPN14, PLOD2, GALNT11, DR1,
POFUT1, MIR7845, KATNAL1, MINCR, ENSG00000279491, DNAJC28, SSRP1, MRPL4, NUDC, GTF2H4, ENSG00000267001, XPR1, STEEP1, DUS3L, ENSG00000260572, ZNF547, DUSP7, ADD1, LINC01756, SAMHD1, ENSG00000279584, HMG20B, SLC25A6, RTEL1-TNFRSF6B, RTCA,
SBF2-AS1, BNIP1, ATP7B, GORAB, EFNA1, OSBPL1A, SAXO6, GNAZ, PRKAA1, MCFD2, FAM217B, C1RL, SLC12A8, TMEM138, HOXC9, SUSD6, RAD17, MECOM, MIR4258, ABO, FAM76B, ZNF519, ELOF1, ENSG00000267699, UACA,
INTS9, FAM13A, ICAM1, CEP350, ZCCHC7, ENSG00000269026, ENSG00000230021, UCK1, AC010735.2, TRAF3IP2-AS1, ENSG00000253917, TIPARP, PIGH, PEX16, MANBA, SNORD118, APOB, DIP2A, ARRDC4, LINC01162, TOP1MT, ENSG00000237301, SMARCB1, CCNJL, UQCRC1,
TRIM37, EYS, RANBP6, NBR1, AAGAB, AL158151.3, TRABD-AS1, ENSG00000227173, AC092279.1, AL157400.5, MTSS2, DACT3, MYO15B, ZNF552, TRIP10, METAP1D, SKP2, PPHLN1, SPOCD1, AC008403.3, ALDH9A1, POLN, REXO4, MBOAT1, IAH1,
BACC1, NUF2, SLC67A2, ENSG00000258674, NUP42, TMEM18-DT, COX8A, ELMOD2, CMBL, KPNB1, ZNF79, ENSG00000264920, ENSG00000233723, TTBK1, LINC00504, MIR200CHG, ENSG00000223508, RNVU1-23, SMG1P1, TUBGCP3, DLL1, COX10, FMC1, IER5L, IGHD3-9,
POLG-DT, LNPEP, SRRM2-AS1, GOPC, NDUFA7, MIR1289-1, B9D1, COPG1, DPY19L3-DT, NFKBIE, TGDS, AL691403.2, BRPF1, VIPR2, PLCXD1, ENSG00000263020, NCOA6, AIFM2, CEP57L1, HIGD2B, ARID3B, ESYT2, ZNF544, TSPO, RIBC1
